LINC02707
Homo sapiens, Enrichr library lncHUB lncRNA Co-Expression

Set type: genes whose expression correlates most with the named gene across public RNA-seq samples
Resource: https://amp.pharm.mssm.edu/lnchub/

Genes (100):
ABCG2 ACSL6 ADTRP AKR1B1 AMOT ANO1 AR ARHGEF37 CHEK1 CPZ CRISP1 CYP4F8 DEFB112 DEFB127 DEFB129 DEFB131A DEFB131B DEFB132 DEFB134 DHX29 EDDM3A EDDM3B EHF ELF5 ELOVL5
ENAH ENPP4 ENPP5 FADS2 FAM107B FBP2 FKBP15 GALNT6 GAS2L1 GATA2 GATA3 GGPS1 GPR149 GRIP1 GRXCR1 GSTM3 HS3ST5 HYI ILDR1 IRX5 KCNJ5 KCNQ1 KIAA1210 LAPTM4A LMX1B
MCF2 METAP2 MFSD2A MUC6 NFYB NUCB2 OAT OR5AU1 P2RX2 PATE1 PATE2 PATE3 PATE4 PDK4 PEX2 PGAP2 PIP PRLR PRPS2 PTGES PTGS2 RAB11FIP2 RASL10B RNASE12 SAXO1
SEMG1 SEMG2 SERPINA5 SH3BGRL SLC31A2 SLC39A2 SLCO2A1 SNPH SPINK13 SPINK2 SSR3 STAC2 STT3A SUCO SYT9 TBC1D9 TEDDM1 TMEM101 TMEM114 TRPS1 UHMK1 UNC5B WNT9B WWC3 XBP1
